inner kinetochore
Dictyostelium discoideum, Gene Ontology annotations

The region of a kinetochore closest to centromeric DNA which contains many CENP proteins organized in various subcomplexes including CENP-C, CENP-LN, CENP-HIKM, CENP-OPQUR and CENP-TWSX, but excluding the CENP-A containing heterochromatin.

Identifier: GO:0000939
Synonyms: condensed chromosome inner kinetochore; condensed nuclear chromosome inner kinetochore; inner kinetochore of condensed chromosome; inner kinetochore of condensed nuclear chromosome
Parent terms: is a protein-containing complex; part of kinetochore
Aspect: cellular component
Evidence codes: IBA biological aspect of ancestor

Genes annotated directly (1):
- DDB_G0291285 (hypothetical protein): part of, IBA
